Organism: Rattus norvegicus
Source: miEAA, GO Annotations indirect mature

microRNAs (1):
- rno-miR-124-3p

microRNA set: GTP-dependent protein binding (GO:0030742)
